type I transforming growth factor beta receptor binding
Caenorhabditis elegans, Gene Ontology annotations

Binding to a type I transforming growth factor beta receptor.

Identifier: GO:0034713
Synonyms: TGF-beta type I binding; transforming growth factor beta receptor type I binding; type I TGF-beta binding
Parent terms: is a transforming growth factor beta receptor binding
Aspect: molecular function
Evidence codes: IPI physical interaction

Genes annotated directly (1):
- sma-10 (Leucine-rich repeats and immunoglobulin-like domains protein sma-10): enables, IPI with sma-6 PMID:20502686
